# ectodermal dysplasia and immunodeficiency 1

Organism: Rattus norvegicus
Source: Alliance of Genome Resources disease annotations
Evidence codes: IEA electronic annotation

An ectodermal dysplasia and immunodeficiency that is characterized by onset of recurrent severe infections due to immunodeficiency in early infancy or in the first years of life and that has material basis in hemizygous mutation in the IKK-gamma gene (IKBKG) on chromosome Xq28.

Associated genes (1):
- Ikbkg (inhibitor of nuclear factor kappa B kinase regulatory subunit gamma): implicated via orthology, IEA based on IKBKG (Hsa)

Identifier: DOID:0081078
Synonyms: anhidrotic ectodermal dysplasia with immunodeficiency, osteopetrosis, and lymphedema; EDAID1; OLEDAID; XHM-ED; X-linked hyper-IgM immunodeficiency with hypohidrotic ectodermal dysplasia
Parent terms: is a CD40 ligand deficiency; is a ectodermal dysplasia and immune deficiency; is a osteopetrosis; is a lymphedema
